Organism: Homo sapiens
Source: ChEA3 tissue library, lung
Content: genes co-expressed with the factor in samples of this tissue

Co-expressed genes (300):
CDH5, CYYR1, CD93, GIMAP8, BCL6B, ROBO4, CLEC14A, SPARCL1, EDNRB, MMRN2, CD34, EPAS1, ABI3BP, PTPRB, TNS1, TIMP3, SELENOP, EFCC1, ADH1B, VEGFD, ACE, ACVRL1, FHL5, TEK, ARHGEF15,
PCDH12, NPNT, NOTCH4, KDR, ECM2, CALCRL, HSPA12B, A2M, LDB2, DIPK2B, CGNL1, C1QTNF7, SCN4B, FMO2, CLIC5, AOC3, ABCA8, CYBRD1, COL6A6, AQP1, KCTD12, FGD5, PRELP, LMCD1, SHROOM4,
MAMDC2, SH3D19, LYVE1, RASIP1, EMP2, TBX4, TSPAN12, ADCY4, SYNPO, RAMP2, ARHGAP31, GRIA1, HEYL, MGP, DKK2, VWF, SLIT3, CTSO, IL33, TACC1, SLCO2A1, FAM13C, QKI, SNX1, LHFPL6,
ENPP2, PTPN21, RHOJ, BMP5, ARAP3, RGS5, HEG1, GPC3, CBX7, LUM, LTBP4, AQP4, CLEC3B, FHL1, SCN7A, SHANK3, LMO2, SEMA3G, ADGRF5, PCDH17, TNXB, MEF2A, CCDC85A, TNS2, PREX2,
ITM2B, ITGA8, PRX, CHRDL1, RXFP1, RTKN2, SFTPA1, MGAT3, JAM2, IGSF10, C1orf115, RASL12, TMEM100, ADARB1, SOX7, PDZD2, DPT, ARGLU1, CCL14, RAB11FIP1, TGFBR2, KANK2, IL1R1, SH3BP5, MYH10,
HIGD1B, CD302, MAOB, COL6A5, CALCOCO1, FAM107A, DOCK6, ANOS1, TMT1A, SEMA6A, DPYSL2, ADGRL4, MTARC2, VASH1, HECW2, LEPR, PALD1, SASH1, ARRB1, RAI2, SLC39A8, KCNK3, EDNRA, SFTPC, SPON1,
LMO7, LIMCH1, CMKLR1, NKD1, NEBL, RERG, EMCN, RBMS2, DLC1, SFTPA2, NPR1, SLIT2, MYH11, TRPC6, DOCK4, SHE, DAAM2, WWC2, RP5-1052I5.2, BMPR2, UBL3, SLC6A4, CIRBP, ARHGEF26, FZD4,
PLXND1, GRK5, AGER, NXPH3, PALM2AKAP2, EOGT, PLSCR4, TCF4, RGL1, PAPSS2, GNAQ, EGFL6, LAPTM4A, CLDN18, NOSTRIN, KL, C1orf198, DISP1, RAPGEF5, INMT, VIPR1, C7, EXOC3L1, BTNL9, ANKRD29,
ZBTB4, SORBS1, GIPC2, FRY, NDNF, FLT4, GPIHBP1, LIMS2, P2RY14, WSB1, LAMP3, PMP22, CA4, APOL3, PDLIM3, SAMHD1, SLC34A2, SERPING1, SLC40A1, FIBIN, STXBP6, RBM6, CTDSP2, KLF9, ADAMTS7P3,
SGCG, FAM162B, GDF10, KIAA0408, NEK7, AEBP1, S1PR1, HLF, ADAMTS8, TBC1D9, DDX17, SYT15, GALNT18, C1QTNF5, ENTREP1, SPOCK2, AFAP1L1, ADAMTSL2, TSPAN13, STX12, PRKCE, SLC15A2, PLVAP, RAMP3, CACNA2D2,
IGIP, HLX, LRRC32, ETV1, ANGPTL1, NHSL1, TIE1, DOCK9, PECAM1, CAT, RPS6KA2, ELAPOR2, CLIC2, RNF146, MAN1A1, PDPN, SCARF1, FBLN1, EPB41L5, LIFR, CNTN6, PRKAR1A, RAPGEF4, KCNA5, APLN,
GPD1L, OR5AK4P, TNFSF10, UBA7, PLXNA2, APLP2, ADGRL2, CD36, MYCT1, RAPGEF3, CCM2L, PODXL, CASKIN2, TBC1D2B, SERTM1, SOX18, DCHS1, GAB1, MSR1, LRCH1, PCDHB4, ENG, GABBR1, SLC5A9, RASSF2

Transcription factor: ERG (ETS transcription factor ERG)
